Disease: autosomal dominant nocturnal frontal lobe epilepsy
Species: Rattus norvegicus
Database: Rat Genome Database disease ontology annotations
Description: A frontal lobe epilepsy that is characterized by autosomal dominant inheritance with childhood onset of clusters of brief nocturnal motor seizures with hyperkinetic or tonic manifestations.
Identifier: DOID:0060681
Synonyms: ADNFLE; autosomal dominant epilepsy; ENFL; FAMILIAL SLEEP-RELATED HYPERMOTOR EPILEPSY; nocturnal epilepsy, frontal lobe type; nocturnal frontal lobe epilepsy
Parent terms: is a autosomal dominant disease; is a frontal lobe epilepsy
Child terms with annotated genes: autosomal dominant nocturnal frontal lobe epilepsy 1 (1); autosomal dominant nocturnal frontal lobe epilepsy 3 (1); autosomal dominant nocturnal frontal lobe epilepsy 4 (1); autosomal dominant nocturnal frontal lobe epilepsy 5 (3)
Evidence codes: ISO sequence orthology

Genes annotated directly (17):
- Chrna2 (cholinergic receptor nicotinic alpha 2 subunit): ISO from ClinVar PMID:16199547
- Chrna4 (cholinergic receptor nicotinic alpha 4 subunit): ISO from ClinVar PMID:10448807; ISO from ClinVar PMID:10563623
- Chrnb2 (cholinergic receptor nicotinic beta 2 subunit): ISO from ClinVar PMID:11062464; ISO PMID:11104662; ISO from ClinVar PMID:16199547
- Crh (corticotropin releasing hormone): ISO from ClinVar PMID:23086396
- Depdc5 (DEP domain containing 5, GATOR1 subcomplex subunit): ISO from ClinVar PMID:24283814
- Gabrg2 (gamma-aminobutyric acid type A receptor subunit gamma 2): ISO from ClinVar PMID:25741868
- Kcnq2 (potassium voltage-gated channel subfamily Q member 2): ISO from ClinVar
- Lgi1 (leucine-rich, glioma inactivated 1): ISO from ClinVar PMID:25741868
- Mtor (mechanistic target of rapamycin kinase): ISO from ClinVar PMID:28492532
- Nprl3 (NPR3-like, GATOR1 complex subunit): ISO from ClinVar
- Oplah (5-oxoprolinase (ATP-hydrolysing)): ISO from ClinVar PMID:25741868
- Prima1 (proline rich membrane anchor 1): ISO from ClinVar PMID:17576681
- Scn1a (sodium voltage-gated channel alpha subunit 1): ISO from ClinVar; ISO from ClinVar PMID:10486327
- Slc6a1 (solute carrier family 6 member 1): ISO from ClinVar PMID:25865495
- Smarca2 (SWI/SNF related BAF chromatin remodeling complex subunit ATPase 2): ISO from ClinVar PMID:25741868
- Tbc1d24 (TBC1 domain family, member 24): ISO from ClinVar PMID:27541164
- Tsc1 (TSC complex subunit 1): ISO from ClinVar

Further genes annotated to more specific terms (3):
Kcnt1, Kctd13, Spag1
